microRNA set: RP11-567J24.4
Species: Homo sapiens
Database: miEAA, NPInter mature

microRNAs (1):
- hsa-miR-106a-3p
